# breast ductal carcinoma

Organism: Rattus norvegicus
Source: Rat Genome Database disease ontology annotations
Evidence codes: ISO sequence orthology

A breast carcinoma that derives from the lining of milk ducts.

Genes annotated directly (11):
- Xiap (X-linked inhibitor of apoptosis): severity, ISO PMID:17350670
- Tp73 (tumor protein p73): ISO PMID:17011986
- Plk4 (polo-like kinase 4): ISO PMID:26439168
- Ebag9 (estrogen receptor binding site associated antigen 9): severity, ISO PMID:12054692
- Tnfrsf10b (TNF receptor superfamily member 10b): ISO PMID:17011986
- Cd44 (CD44 molecule): disease progression, ISO PMID:16425351
- Rictor (RPTOR independent companion of MTOR, complex 2): ISO PMID:20978191
- Bsg (basigin): ISO PMID:9154157
- Slco1b2 (solute carrier organic anion transporter family member 1B2): disease progression, ISO PMID:17760952
- Bcar1 (BCAR1 scaffold protein, Cas family member): ISO PMID:11605729
- Brca2 (BRCA2, DNA repair associated): ISO from ClinVar PMID:11927503

Further genes annotated to more specific terms (70):
Abcb1a, Adam28, Adgrb1, Ager, Akt1, Anxa1, Anxa2, Ar, Areg, Arpc2, Atf4, Atm, Aurka, Bag1, Brca1, Brms1, Ccl5, Ccnd3, Cd274, Cdh1, Cdkn2a, Cdkn2a_v1, Cdkn2a_v2, Cldn4, Clu,
Crkl, Csnk1e, Dlg1, Erbb2, Ezh2, Fgd1, Fhit, Foxc1, Hif1a, Hoxb7, Hsd17b1, Il13, Il18, Inha, Jup, Kiss1, Kit, Map2k4, Met, Mier3, Mmp13, Ncoa4, Nefl, Nherf1, Ntrk3,
Pcna, Pold1, Prkci, Ptger1, Ptgs2, Rad50, Rad54l, Runx3, Serpinb5, Smad4, Snta1, Socs1, Socs2, Socs3, Sod2, Tmbim6, Ubr5, Vegfc, Wif1, Xrcc1

Identifier: DOID:3007
Synonyms: BREAST DUCTAL ADENOCARCINOMA; ductal breast carcinoma; duct carcinoma
Parent terms: is a breast carcinoma; is a Ductal Carcinoma
Child terms with annotated genes: invasive ductal carcinoma (73)
